# mitochondrial ribonuclease P complex

Organism: Bos taurus
Source: Gene Ontology annotations
Aspect: cellular component
Evidence codes: IEA electronic annotation; ISS sequence or structural similarity

A ribonuclease P complex located in the mitochondrion of a eukaryotic cell, where it catalyzes the 5' endonucleolytic cleavage of precursor tRNAs to yield mature tRNAs. The subunit composition of mitochondrial ribonuclease P complexes varies between species. The complex contains a single RNA molecule and a single protein molecule in yeast (PMID:12045094), but comprises three proteins and lacks an RNA component in humans.

Genes annotated directly (2):
- HSD17B10 (hydroxysteroid 17-beta dehydrogenase 10): part of, IEA; ISS
- TRMT10C (tRNA methyltransferase 10C, mitochondrial RNase P subunit): part of, IEA

Identifier: GO:0030678
Synonyms: mitochondrial RNase P complex
Parent terms: is a ribonuclease P complex; is a mitochondrial protein-containing complex
